Organism: Homo sapiens
Source: Enrichr library HuBMAP ASCT plus B augmented w RNAseq Coexpression
Set type: marker genes of a cell type
Resource: https://hubmapconsortium.github.io/ccf-asct-reporter/

Genes (102):
- ABI2 (abl interactor 2)
- ADGRB3 (adhesion G protein-coupled receptor B3)
- ADGRL3 (adhesion G protein-coupled receptor L3)
- AKAP6 (A-kinase anchoring protein 6)
- ANK2 (ankyrin 2)
- ASXL3 (ASXL transcriptional regulator 3)
- BOC (BOC cell adhesion associated, oncogene regulated)
- C3orf70 (chromosome 3 open reading frame 70)
- CACNA2D1 (calcium voltage-gated channel auxiliary subunit alpha2delta 1)
- CADPS (calcium dependent secretion activator)
- CDH11 (cadherin 11)
- CDH6 (cadherin 6)
- CDR1 (cerebellar degeneration related 1)
- CHL1 (cell adhesion molecule L1 like)
- CLSTN2 (calsyntenin 2)
- CSRNP3 (cysteine and serine rich nuclear protein 3)
- DCLK1 (doublecortin like kinase 1)
- DENND2A (DENN domain containing 2A)
- DGKI (diacylglycerol kinase iota)
- DMD (dystrophin)
- DOCK7 (dedicator of cytokinesis 7)
- DST (dystonin)
- DZIP1 (DAZ interacting zinc finger protein 1)
- EGFEM1P (EGF like and EMI domain containing 1, pseudogene)
- EML1 (EMAP like 1)
- EPHA3 (EPH receptor A3)
- ERBB4 (erb-b2 receptor tyrosine kinase 4)
- FAM13C (family with sequence similarity 13 member C)
- FARP1 (FERM, ARH/RhoGEF and pleckstrin domain protein 1)
- FAT3 (FAT atypical cadherin 3)
- FBXL7 (F-box and leucine rich repeat protein 7)
- FGF14 (fibroblast growth factor 14)
- FMN2 (formin 2)
- FOXP2 (forkhead box P2)
- FTO (FTO alpha-ketoglutarate dependent dioxygenase)
- GRIA1 (glutamate ionotropic receptor AMPA type subunit 1)
- GRIA3 (glutamate ionotropic receptor AMPA type subunit 3)
- GRIK2 (glutamate ionotropic receptor kainate type subunit 2)
- GUCY1A2 (guanylate cyclase 1 soluble subunit alpha 2)
- ID4 (inhibitor of DNA binding 4)
- IFT81 (intraflagellar transport 81)
- IGFBP5 (insulin like growth factor binding protein 5)
- INTU (inturned planar cell polarity protein)
- JAM2 (junctional adhesion molecule 2)
- KALRN (kalirin RhoGEF kinase)
- KCNT2 (potassium sodium-activated channel subfamily T member 2)
- LAMA4 (laminin subunit alpha 4)
- LMO3 (LIM domain only 3)
- LRCH2 (leucine rich repeats and calponin homology domain containing 2)
- LRP1B (LDL receptor related protein 1B)
- LRRC49 (leucine rich repeat containing 49)
- LRRTM2 (leucine rich repeat transmembrane neuronal 2)
- LSAMP (limbic system associated membrane protein)
- MAGI2 (membrane associated guanylate kinase, WW and PDZ domain containing 2)
- MAP1B (microtubule associated protein 1B)
- MAP6 (microtubule associated protein 6)
- MAPK10 (mitogen-activated protein kinase 10)
- NCKAP5 (NCK associated protein 5)
- NFASC (neurofascin)
- NLGN1 (neuroligin 1)
- NOVA1 (NOVA alternative splicing regulator 1)
- NPAS3 (neuronal PAS domain protein 3)
- NRXN1 (neurexin 1)
- NRXN3 (neurexin 3)
- NTRK2 (neurotrophic receptor tyrosine kinase 2)
- PBX1 (PBX homeobox 1)
- PCDH17 (protocadherin 17)
- PCDH18 (protocadherin 18)
- PCDHGB6 (protocadherin gamma subfamily B, 6)
- PDZRN3 (PDZ domain containing ring finger 3)
- PEAK1 (pseudopodium enriched atypical kinase 1)
- PLEKHA5 (pleckstrin homology domain containing A5)
- PLPPR4 (phospholipid phosphatase related 4)
- PRICKLE2 (prickle planar cell polarity protein 2)
- PRKG1 (protein kinase cGMP-dependent 1)
- PRRX1 (paired related homeobox 1)
- PTN (pleiotrophin)
- PTPRD (protein tyrosine phosphatase receptor type D)
- PTPRG (protein tyrosine phosphatase receptor type G)
- PTPRZ1 (protein tyrosine phosphatase receptor type Z1)
- RBMS3 (RNA binding motif single stranded interacting protein 3)
- RNF150 (ring finger protein 150)
- RNF180 (ring finger protein 180)
- ROBO1 (roundabout guidance receptor 1)
- ROBO2 (roundabout guidance receptor 2)
- RUNX1T1 (RUNX1 partner transcriptional co-repressor 1)
- SCHIP1 (schwannomin interacting protein 1)
- SEMA5A (semaphorin 5A)
- SEMA6D (semaphorin 6D)
- SLIT2 (slit guidance ligand 2)
- SNCAIP (synuclein alpha interacting protein)
- SORBS2 (sorbin and SH3 domain containing 2)
- SOX5 (SRY-box transcription factor 5)
- TENM4 (teneurin transmembrane protein 4)
- TMEM132B (transmembrane protein 132B)
- TMEM200C (transmembrane protein 200C)
- TRIM2 (tripartite motif containing 2)
- TRPM3 (transient receptor potential cation channel subfamily M member 3)
- TTC28 (tetratricopeptide repeat domain 28)
- TTLL7 (tubulin tyrosine ligase like 7)
- ZFHX4 (zinc finger homeobox 4)
- ZNF462 (zinc finger protein 462)

Gene set: Exc L5-6 Fezf2 C9Orf135-As1 (id:220)
